secondary posterior lateral line primordium
Danio rerio, Alliance of Genome Resources curated wild-type expression

Second lateral line primordium.  These primordia move at 0.2 somites/hour and deposit neuromasts that are polarized in a dorso-ventral direction.

Identifier: ZFA:0005116
Synonyms: secondary posterior lateral line primordia
Parent terms: is a posterior lateral line primordium
Aspect: zebrafish anatomy

Genes expressed here (10):
- vangl2 (VANGL planar cell polarity protein 2): (Hatching:Long-pec, RNA in situ) PMID:31488837
- etv4 (ETS variant transcription factor 4): (Hatching:Pec-fin, RNA in situ) PMID:24642408; (Larval:Protruding-mouth, RNA in situ) PMID:24642408; 1 more
- fzd7a (frizzled class receptor 7a): (Hatching:Long-pec, RNA in situ) PMID:31488837
- scrib (scribble planar cell polarity protein): (Hatching:Long-pec, RNA in situ) PMID:31488837
- scn1bb (sodium channel, voltage-gated, type I, beta b): (Larval:Day 5, immunohistochemistry) PMID:19020043
- gpc4 (glypican 4): (Hatching:Long-pec, RNA in situ) PMID:31488837
- ctnnb2 (catenin, beta 2): (Larval:Protruding-mouth, RNA in situ) PMID:24642408; (Hatching:Long-pec, RNA in situ) PMID:24642408
- sfrp1a (secreted frizzled-related protein 1a): (Hatching:Long-pec, RNA in situ) PMID:16545988; (Larval:Protruding-mouth, RNA in situ) PMID:16545988
- her4.1 (hairy-related 4, tandem duplicate 1): (Hatching:Long-pec, RNA in situ) PMID:24642408; (Hatching:Pec-fin, RNA in situ) PMID:24642408
- lef1 (lymphoid enhancer binding factor 1): (Hatching:Long-pec, RNA in situ) PMID:24642408; (Hatching:Pec-fin, RNA in situ) PMID:24642408; 1 more
